Organism: Drosophila melanogaster
Source: Alliance of Genome Resources curated wild-type expression

Genes expressed here (3):
- l(1)sc (lethal of scute): (embryonic stage 11, immunohistochemistry) PMID:21558367
- per (period): (embryonic stage 16, RNA in situ) PMID:23010511; (embryonic stage 17, RNA in situ) PMID:23010511
- sNPF (short neuropeptide F precursor): (embryonic stage 17, RNA in situ) PMID:23010511; (embryonic stage 16, RNA in situ) PMID:23010511

Structure: VUM5 interneuron
Second most anterior (middle) of the three ventral unpaired median interneurons in each neuromere of the embryonic/larval ventral nerve cord midline (Wheeler et al., 2008). It develops from the mid (MP5) VUM precursor (Wheeler et al., 2008).
Identifier: FBbt:00001597
Synonyms: iVUM5; VUM interneuron 2; VUM5 neuron
Parent terms: is a larval VUM interneuron
